GO term: regulation of sperm capacitation
Species: Mus musculus
Database: Gene Ontology annotations
Description: Any process that modulates the frequency, rate or extent of sperm capacitation.
Identifier: GO:1902490
Parent terms: is a regulation of multicellular organismal process; is a regulation of cell maturation; is a regulation of reproductive process
Regulates: regulates sperm capacitation
Child terms with annotated genes: negative regulation of sperm capacitation (1); positive regulation of sperm capacitation (2)
Aspect: biological process
Evidence codes: IBA biological aspect of ancestor; IMP mutant phenotype

Genes annotated directly (2):
- Tcp11 (t-complex protein 11): involved in, IMP PMID:9322250; IMP PMID:9820206; IBA
- Tcp11x2 (t-complex 11 family, X-linked 2): involved in, IBA

Further genes annotated to more specific terms (3):
- Adam7 (a disintegrin and metallopeptidase domain 7)
- Spinkl (serine protease inhibitor, Kazal type-like)
- Tmprss12 (transmembrane (C-terminal) protease, serine 12)
